proteasome regulatory particle, lid subcomplex
Danio rerio, Gene Ontology annotations

The subcomplex of the proteasome regulatory particle that forms the peripheral lid, which is added on top of the base subcomplex.

Identifier: GO:0008541
Parent terms: is a protein-containing complex; part of proteasome regulatory particle
Aspect: cellular component
Evidence codes: IBA biological aspect of ancestor

Genes annotated directly (3):
- adrm1 (ADRM1 26S proteasome ubiquitin receptor): part of, IBA
- psmd11a (proteasome 26S subunit, non-ATPase 11a): part of, IBA
- psmd11b (proteasome 26S subunit, non-ATPase 11b): part of, IBA
